Organism: Caenorhabditis elegans
Source: TransmiR v3, ChIP-seq

Level 1: binding at a predicted promoter (59):
- cel-mir-65
- cel-mir-243
- cel-mir-38
- cel-mir-239a
- cel-mir-1832a
- cel-mir-1833
- cel-mir-37
- cel-mir-1832b
- cel-mir-2218a
- cel-mir-41
- cel-mir-1820
- cel-mir-8212
- cel-mir-87
- cel-mir-64
- cel-mir-4924
- cel-mir-52
- cel-mir-2953
- cel-mir-47
- cel-mir-58b
- cel-mir-4930
- cel-mir-5549
- cel-mir-228
- cel-mir-8197
- cel-mir-58c
- cel-mir-5595
- cel-mir-799
- cel-mir-1828
- cel-mir-40
- cel-mir-4938
- cel-mir-2221
- cel-mir-77
- cel-mir-35
- cel-mir-5545
- cel-mir-66
- cel-mir-2218b
- cel-mir-36
- cel-mir-39
- cel-mir-2208a
- cel-mir-4936
- cel-mir-4932
- cel-mir-8205
- cel-mir-72
- cel-mir-1824
- cel-mir-58a
- cel-mir-4813
- cel-mir-354
- cel-mir-229
- cel-mir-78
- cel-mir-249
- cel-mir-790
- cel-mir-356a
- cel-mir-2216
- cel-mir-2207
- cel-mir-4927
- cel-mir-4920
- cel-mir-2
- cel-mir-245
- cel-mir-71
- cel-mir-5552

Level 2: binding at a promoter supported by high-throughput data (6):
cel-mir-2213, cel-mir-250, cel-mir-272, cel-mir-4934, cel-mir-59, cel-mir-61

Transcription factor: lin-9 (Protein lin-9)
